Organism: Xenopus laevis
Source: Alliance of Genome Resources disease annotations
Evidence codes: IEA electronic annotation

Associated genes (1):
- bbs10.L: implicated via orthology, IEA based on BBS10 (Hsa)

Disease: Bardet-Biedl syndrome 10
A Bardet-Biedl syndrome that has material basis in homozygous or compound heterozygous mutation in the BBS10 gene on chromosome 12q21.
Identifier: DOID:0110132
Synonyms: Bardet-Biedl syndrome type 10; BBS10; BBS10-related condition
Parent terms: is a Bardet-Biedl syndrome
